# Rpc b, Retina

Organism: Danio rerio
Source: singleCellBase
Tissue: Retina

Markers, PMID 32699896 (4):
myca, atoh7, onecut1, pou2f2a

Papers: Different lineage contexts direct common pro-neural factors to specify distinct retinal cell subtypes
